Relations of Saccharomyces cerevisiae RGS2 in curated interaction databases, through Pathway Commons

RGS2 interacts with CCR4 (BioGRID) [PMID 29158339]; SSA2 (IntAct) [PMID 19536198].